tuba4a
Homo sapiens, Harmonizome dataset GeneRIF Biological Term Annotations

tubulin, alpha 4a. Microtubules of the eukaryotic cytoskeleton perform essential and diverse functions and are composed of a heterodimer of alpha and beta tubulin. The genes encoding these microtubule constituents are part of the tubulin superfamily, which is composed of six distinct families. Genes from the alpha, beta and gamma tubulin families are found in all eukaryotes. The alpha and beta tubulins represent the major components of microtubules, while gamma tubulin plays a critical role in the nucleation of microtubule assembly. There are multiple alpha and beta tubulin genes and they are highly conserved among and between species. This gene encodes an alpha tubulin that is a highly conserved homolog of a rat testis-specific alpha tubulin. Alternatively spliced transcript variants encoding different isoforms have been found for this gene. [provided by RefSeq, Jun 2013] (NCBI Entrez Gene Database, 7277)

Set type: biological term
Association: gene-biological term associations from literature-supported statements describing functions of genes
Measurement: association by literature curation

Genes (2):
TUBA3C, TUBA4A
